Organism: Mus musculus
Source: MSigDB 2026.2.Mm, GO biological process

Members (15):
Akt1 Atf4 Cpe Ctnnb1 Fbxo7 Fgf2 Fzd1 Hif1a Il10 Nono Park7 Pink1 Prkn Pycr1 Wnt1

Gene set: GOBP_NEGATIVE_REGULATION_OF_OXIDATIVE_STRESS_INDUCED_NEURON_INTRINSIC_APOPTOTIC_SIGNALING_PATHWAY
negative regulation of oxidative stress-induced neuron intrinsic apoptotic signaling pathway
Exact source: GO:1903377
